absent cerebellar lobules
Mus musculus, Mouse Genome Informatics, Mammalian Phenotype annotations of single-gene genotypes

missing lobes of the cerebellum

Identifier: MP:0006098
Parent terms: is a abnormal cerebellum lobule morphology

Genes whose perturbation gives this phenotype (5):
- Kcnj6 (potassium inwardly-rectifying channel, subfamily J, member 6): Kcnj6<wv>/Kcnj6<wv>
- Cbll: Cbll<Tg(Alb-KL)7-2Mhos>/Cbll<Tg(Alb-KL)7-2Mhos> PMID:16039563
- Neurod4 (neurogenic differentiation 4): Neurod4<tm1Kag>/Neurod4<tm1Kag> PMID:11032813
- Fubp1 (far upstream element (FUSE) binding protein 1): Fubp1<tm1.1Dlev>/Fubp1<tm1.1Dlev> PMID:26774856
- En1 (engrailed 1): En1<tm1(Otx2)Wrst>/En1<+> PMID:10490025
